Organism: Dictyostelium discoideum
Source: Gene Ontology annotations
Aspect: biological process
Evidence codes: IGI genetic interaction; IMP mutant phenotype

Genes annotated directly (4):
- mgp2 (Cdc15/Fes/CIP4 domain-containing protein): acts upstream of or within, IMP PMID:18334553
- pakD (PAKA subfamily protein kinase): acts upstream of or within, IMP PMID:24797076
- pten (3-phosphatidylinositol 3-phosphatase): acts upstream of or within, IMP PMID:38940195
- mgp1 (Cdc15/Fes/CIP4 domain-containing protein): acts upstream of or within, IGI with mgp2 PMID:18334553; IMP PMID:18334553

GO term: negative regulation of filopodium assembly
Any process that stops, prevents, or reduces the frequency, rate or extent of the assembly of a filopodium, a thin, stiff protrusion extended by the leading edge of a motile cell such as a crawling fibroblast or amoeba, or an axonal growth cone.
Identifier: GO:0051490
Synonyms: down regulation of filopodium formation; down-regulation of filopodium formation; downregulation of filopodium formation; negative regulation of filopodia biosynthesis; negative regulation of filopodia formation; negative regulation of filopodium formation
Parent terms: is a regulation of filopodium assembly; is a negative regulation of plasma membrane bounded cell projection assembly
Regulates: negatively regulates filopodium assembly
